Sclerotinia sclerotiorum 1980 UF-70: curated Gene Ontology annotations
Source: UniProt-GOA
Evidence codes: EXP inferred from experiment; ISS sequence or structural similarity

Mo-molybdopterin cofactor biosynthetic process (biological process, GO:0006777)
- cnxH (Molybdopterin synthase catalytic subunit): involved in, ISS

eukaryotic translation initiation factor 2 complex assembly (biological process, GO:1905143)
- CDC123 (Translation initiation factor eIF2 assembly protein): involved in, ISS

iron-sulfur cluster assembly (biological process, GO:0016226)
- NAR1 (Cytosolic Fe-S cluster assembly factor NAR1): involved in, ISS

peptide catabolic process (biological process, GO:0043171)
- SS1G_05513 (Leucine aminopeptidase 2): involved in, ISS

protein maturation (biological process, GO:0051604)
- yae1 (Protein yae1): involved in, ISS

tRNA thio-modification (biological process, GO:0034227)
- ncs2 (Cytoplasmic tRNA 2-thiolation protein 2): involved in, ISS

tRNA wobble uridine modification (biological process, GO:0002098)
- ncs2: involved in, ISS

Golgi membrane (cellular component, GO:0000139)
- atg9 (Autophagy-related protein 9): located in, ISS

cytoplasm (cellular component, GO:0005737)
- ATG1 (Serine/threonine-protein kinase ATG1): located in, ISS
- yae1: located in, ISS
- atg13 (Autophagy-related protein 13): located in, ISS
- iml2 (Inclusion body clearance protein iml2): located in, ISS
- SS1G_05513: located in, ISS
- CDC123: located in, ISS
- sfh5 (Phosphatidylinositol transfer protein sfh5): located in, ISS
- SNF1 (Carbon catabolite-derepressing protein kinase SNF1): located in, ISS
- cipC (Virulence factor cipC): located in, ISS
- atg4 (Probable cysteine protease atg4): located in, ISS
- atg26 (Sterol 3-beta-glucosyltransferase): located in, ISS
- dus3 (tRNA-dihydrouridine(47) synthase [NAD(P)(+)]): located in, ISS

cytoplasmic vesicle membrane (cellular component, GO:0030659)
- atg9: located in, ISS

cytosol (cellular component, GO:0005829)
- ncs2: located in, ISS

endoplasmic reticulum membrane (cellular component, GO:0005789)
- atg9: located in, ISS
- sfh5: located in, ISS
- sec11 (Signal peptidase complex catalytic subunit sec11): located in, ISS
- atg2 (Autophagy-related protein 2): located in, ISS

endosome (cellular component, GO:0005768)
- SCD1 (Scytalone dehydratase SCD1): located in, ISS

extracellular region (cellular component, GO:0005576)
- ecm14 (Inactive metallocarboxypeptidase ecm14): located in, ISS
- PINE1 (Secreted effector protein PINE1): located in, EXP PMID:35468894
- CEL1 (cellulase 1): located in, ISS

molybdopterin synthase complex (cellular component, GO:1990140)
- cnxH: part of, ISS

nucleus (cellular component, GO:0005634)
- yae1: located in, ISS
- iml2: located in, ISS
- SS1G_05513: located in, ISS
- NDT80b (Transcription factor NDT80b): located in, EXP PMID:40251990
- SNF1: located in, ISS
- atg4: located in, ISS
- CREA (C2H2-type transcription factor CREA): located in, ISS
- mph1 (ATP-dependent DNA helicase mph1): located in, ISS
- CHL1 (ATP-dependent DNA helicase CHL1): located in, ISS
- ipi1 (Pre-rRNA-processing protein ipi1): located in, ISS
- dus3: located in, ISS

phagophore assembly site (cellular component, GO:0000407)
- atg13: located in, ISS
- atg4: located in, ISS

phagophore assembly site membrane (cellular component, GO:0034045)
- ATG1: located in, ISS
- atg9: located in, ISS
- atg2: located in, ISS
- atg26: located in, ISS

vacuolar membrane (cellular component, GO:0005774)
- atg8 (Autophagy-related protein 8): located in, ISS
- SS1G_12596 (Vacuolar membrane protease): located in, ISS

vacuole (cellular component, GO:0005773)
- ecm14: located in, ISS

3'-5' DNA helicase activity (molecular function, GO:0043138)
- mph1: enables, ISS

5'-3' DNA helicase activity (molecular function, GO:0043139)
- CHL1: enables, ISS

ATP binding (molecular function, GO:0005524)
- CDC123: enables, ISS

ATP hydrolysis activity (molecular function, GO:0016887)
- spb4 (ATP-dependent rRNA helicase spb4): enables, ISS
- INO80 (Chromatin-remodeling ATPase INO80): enables, ISS
- rrp3 (ATP-dependent rRNA helicase rrp3): enables, ISS
- mph1: enables, ISS
- CHL1: enables, ISS

aminopeptidase activity (molecular function, GO:0004177)
- SS1G_05513: enables, ISS

cellulase activity (molecular function, GO:0008810)
- CEL1: enables, ISS

epoxide hydrolase activity (molecular function, GO:0004301)
- SS1G_05513: enables, ISS

iron-sulfur cluster binding (molecular function, GO:0051536)
- NAR1: enables, ISS

mRNA dihydrouridine synthase activity (molecular function, GO:0106414)
- dus3: enables, ISS

magnesium ion binding (molecular function, GO:0000287)
- CDC123: enables, ISS

metallocarboxypeptidase activity (molecular function, GO:0004181)
- ecm14: NOT enables, ISS

molybdopterin synthase activity (molecular function, GO:0030366)
- cnxH: contributes to, ISS

polygalacturonase activity (molecular function, GO:0004650)
- PG1 (Endo-polygalacturonase 1): enables, ISS

protein folding chaperone (molecular function, GO:0044183)
- CDC123: enables, ISS

protein serine kinase activity (molecular function, GO:0106310)
- ATG1: enables, ISS
- SNF1: enables, ISS

scytalone dehydratase activity (molecular function, GO:0030411)
- SCD1: enables, ISS

signal peptidase activity (molecular function, GO:0009003)
- sec11: enables, ISS

sterol 3-beta-glucosyltransferase activity (molecular function, GO:0016906)
- atg26: enables, ISS

zinc ion binding (molecular function, GO:0008270)
- SS1G_05513: enables, ISS
